Compound: PD230031
Species: Homo sapiens
Database: Probes & Drugs

Targets (8):
- CASP3 (caspase 3): biochemical pActivity 4.46
- CYP1A2 (cytochrome P450 family 1 subfamily A member 2): biochemical pActivity 6.05
- CYP2C19 (cytochrome P450 family 2 subfamily C member 19): biochemical pActivity 5.65
- CYP2C9 (cytochrome P450 family 2 subfamily C member 9): biochemical pActivity 5.15
- HTT (huntingtin): biochemical pActivity 4.95
- MAPT (microtubule associated protein tau): biochemical pActivity 4.72
- RORC (RAR related orphan receptor C): biochemical pActivity 4.72
- SENP7 (SUMO specific peptidase 7): biochemical pActivity 4.98
